Organism: Homo sapiens
Source: Enrichr library GO Biological Process 2026
Set type: genes annotated to a Gene Ontology biological process
Resource: http://www.geneontology.org/

Genes (28):
ADCY1 ADCY2 ADCY3 ADCY4 ADCY5 ADCY6 ADCY7 ADCY8 ADCY9 AQP1 AQP2 AQP3 AQP4 AQP6 CYP11B2 CYP4A11 CYP4F12 CYP4F2 GNAS MYO5B PRKACA PRKACB PRKACG PRKAR1A PRKAR1B
PRKAR2A PRKAR2B WFS1

Gene list: Renal Water Homeostasis (GO:0003091)
